PMC10915323__F1
Homo sapiens, Harmonizome dataset PFOCR Pathway Figure Associations 2024

Leveraging molecular targeted drugs and immune checkpoint inhibitors treat advanced thyroid carcinoma to achieve thyroid carcinoma redifferentiation (Pathway Figure Optical Character Recognition, )

Study: PMC10915323
Link: https://pfocr.wikipathways.org/figures/PMC10915323__F1.html
Set type: pathway
Association: protein-pathway associations extracted from figures in published literature
Measurement: association by literature curation

Genes (8):
- EGF (epidermal growth factor)
- EGFR (epidermal growth factor receptor)
- FLT3 (fms related receptor tyrosine kinase 3)
- GDNF (glial cell derived neurotrophic factor)
- HGF (hepatocyte growth factor)
- MTOR (mechanistic target of rapamycin kinase)
- RET (ret proto-oncogene)
- TPO (thyroid peroxidase)
